Set: cdk5rap2
Species: Homo sapiens
Database: Harmonizome dataset GeneRIF Biological Term Annotations
Description: CDK5 regulatory subunit associated protein 2. This gene encodes a regulator of CDK5 (cyclin-dependent kinase 5) activity. The protein encoded by this gene is localized to the centrosome and Golgi complex, interacts with CDK5R1 and pericentrin (PCNT), plays a role in centriole engagement and microtubule nucleation, and has been linked to primary microcephaly and Alzheimer's disease. Alternative splicing results in multiple transcript variants. [provided by RefSeq, Jan 2013] (NCBI Entrez Gene Database, 55755)
Set type: biological term
Association: gene-biological term associations from literature-supported statements describing functions of genes
Measurement: association by literature curation

Genes (6):
- ASPM (assembly factor for spindle microtubules)
- CCR6 (C-C motif chemokine receptor 6)
- CDK5RAP2 (CDK5 regulatory subunit associated protein 2)
- CPAP (centrosome assembly and centriole elongation protein)
- DPP4 (dipeptidyl peptidase 4)
- MCPH1 (microcephalin 1)
